# RNA processing (GO:0006396)

Organism: Danio rerio
Source: FishEnrichr library GO Biological Process 2018
Set type: genes annotated to a Gene Ontology biological process

Genes (39):
adad1, adad2, adar, adarb1a, adarb1b, adarb2, alkbh5, aurkaip1, clp1, cstf3, drosha, lin28ab, LOC101883902, lsm7, lsm8, magoh, mrpl44, ncbp2, nudt21, piwil2, rbfox1l, rbm24a, rbm24b, rbm38, rnps1,
sart3, scnm1, slu7, smu1a, smu1b, snapc3, snrpg, srrm4, supt4h1, supt5h, tnpo3, tsen2, tsen34, zgc:165603
